# IRF1 21803131 ChIP-Seq PrimaryMonocytes Human Connective

Organism: Homo sapiens
Source: Enrichr library ChEA 2022
Set type: target genes near binding peaks of a transcription factor in ChIP experiments
Resource: https://maayanlab.cloud/chea3/

Genes (79):
ACSL5, ACTA2, AIM2, APOL1, APOL3, APOL6, B2M, C2CD2, CDADC1, CMIP, CTRL, DAG1, DDR1, DDX60, DDX60L, DERL1, DNPEP, DUSP5, EHD1, ERAP2, ERP44, FAM8A1, FBXL17, FMNL1, GRINA,
HERC6, HOXB4, HTATIP2, IFI35, IFI6, IFIT2, IFIT3, IGSF6, INVS, KCTD16, LIMK2, LSM6, LYSMD2, METTL9, MIA3, N4BP2L1, NEDD9, NOD1, NOD2, PARP10, PDE4B, PIK3AP1, PLEC, POLQ, PRELID1,
PRIM2, PRR14, PRRC2C, PSMB10, PSMB8, PSMB9, PSME2, PTPRO, RHBDF2, RNF19B, RNF31, SAMD9, SEMA4D, SLC8A1, SMG6, SNX10, SNX13, SPTBN1, SRBD1, TAP1, TMEM140, TNFRSF14, TRANK1, TRIM34, TRIM6-TRIM34,
TSPAN2, UBE2L6, UBR5, ZHX2

Study: PMID:21803131
